sodium:dicarboxylate symporter activity
Mus musculus, Gene Ontology annotations

Enables the transfer of a solute or solutes from one side of a membrane to the other according to the reaction: dicarboxylate(out) + Na+(out) = dicarboxylate(in) + Na+(in).

Identifier: GO:0017153
Parent terms: is a dicarboxylic acid transmembrane transporter activity; is a organic acid:sodium symporter activity
Child terms with annotated genes: high-affinity sodium:dicarboxylate symporter activity (1); glutamate:sodium symporter activity (5)
Aspect: molecular function
Evidence codes: IBA biological aspect of ancestor; IDA direct assay; IEA electronic annotation; ISO sequence orthology

Genes annotated directly (3):
- Slc13a5 (solute carrier family 13 (sodium-dependent citrate transporter), member 5): enables, IBA; ISO
- Slc13a3 (solute carrier family 13 (sodium-dependent dicarboxylate transporter), member 3): enables, IBA; ISO; IEA
- Slc13a2 (solute carrier family 13 (sodium-dependent dicarboxylate transporter), member 2): enables, IDA PMID:10966927; IBA; ISO; IEA

Further genes annotated to more specific terms (5):
Slc1a1 Slc1a2 Slc1a3 Slc1a6 Slc1a7
